# growth hormone-releasing hormone receptor binding

Organism: Canis lupus familiaris
Source: Gene Ontology annotations
Aspect: molecular function
Evidence codes: IBA biological aspect of ancestor; IEA electronic annotation

Binding to a growth hormone-releasing hormone receptor.

Genes annotated directly (1):
- GHRH (growth hormone releasing hormone): enables, IBA; IEA

Identifier: GO:0031770
Parent terms: is a neuropeptide receptor binding
